dbinding
Homo sapiens, Harmonizome dataset GeneRIF Biological Term Annotations

Set type: biological term
Association: gene-biological term associations from literature-supported statements describing functions of genes
Measurement: association by literature curation

Genes (7):
C5AR1, CEACAM1, CYP27B1, DBP, GC, THBS1, VDR
